Organism: Drosophila melanogaster
Source: FlyBase phenotype annotations (phenotypic class, or the anatomical structure affected)

Genes whose perturbation gives this phenotype (1):
- acj6 (abnormal chemosensory jump 6): acj6<6> (somatic clone) PMID:12553905

Phenotype: antennal glomerulus VA1
